Organism: Homo sapiens
Source: Harmonizome dataset GO Biological Process Annotations 2015
Set type: biological process

Genes (415):
ABR, ADA, ADAM8, ADAMTS18, ADK, ADORA2B, ADORA3, AHR, AIF1, AKT1, ALOX12, AP1G1, AP3B1, AP3D1, APLF, APOE, ATM, ATP11C, AXL, BAD, BANK1, BCL10, BCL2, BCL6, BCR,
BLM, BLOC1S3, BLOC1S6, BMP4, BPI, BST1, BTK, BTLA, BTN2A2, C1QTNF1, CAMK4, CAPN3, CARD11, CARMIL2, CASP3, CAV1, CBLB, CCL19, CCL2, CCL21, CCL5, CCN2, CCR2, CCR7, CD1D,
CD2, CD209, CD226, CD24, CD247, CD27, CD274, CD276, CD28, CD300A, CD37, CD38, CD3D, CD3E, CD3G, CD4, CD40, CD46, CD47, CD5, CD55, CD59, CD74, CD80, CD81,
CD83, CD86, CDC42, CDKN1A, CEBPB, CHRNB2, CLC, CLCF1, CLPTM1, CNR1, CNR2, CORO1A, CRHR1, CSK, CTLA4, CTNNB1, CYLD, DHPS, DLG1, DMTN, DNAJA3, DPP4, DTX1, DUSP3, EBI3,
EFNB1, EGR3, ERBB2, EXOSC3, F2, F2RL1, FADD, FAS, FBXO7, FCER1A, FCER1G, FER, FERRY3, FES, FGF10, FGR, FLT3, FLT3LG, FOXF1, FOXJ1, FOXN1, FOXP3, FYN, GAB2, GAL,
GAS6, GATA3, GJD4, GLI2, GLI3, GLMN, GP5, GPAM, GPER1, GPR183, GRAP2, GRB2, HES1, HHLA2, HLA-DMB, HLA-DOA, HLA-DPA1, HLA-DPB1, HLA-DQA2, HLA-DQB1, HLA-DQB2, HLA-DRA, HLA-DRB1, HLA-DRB3, HLA-DRB4,
HLA-DRB5, HLA-E, HLA-G, HLX, HMGB3, HMOX1, HPS1, HRG, HSPD1, HSPH1, ICOS, ID2, IDO1, IFNA2, IFNB1, IFNG, IFNL1, IGF1, IGF2, IGFBP2, IHH, IKZF1, IKZF3, IL10, IL12A,
IL12B, IL12RB1, IL13, IL13RA1, IL15, IL18, IL1B, IL2, IL20RB, IL21, IL23A, IL23R, IL27, IL27RA, IL2RA, IL31RA, IL33, IL33R, IL36B, IL36R, IL4, IL4R, IL5, IL6, IL6ST,
IL7, IL7R, INHA, INHBA, IRF1, IRF4, IRS2, ITCH, ITGAL, ITPKB, JAK2, JAK3, LAG3, LAMP1, LAT, LAX1, LBP, LCK, LEP, LGALS1, LGALS3, LGALS8, LILRB1, LMO4, LRRC32,
LST1, LYN, LYST, MALT1, MAP3K14, MAP3K7, MAP3K8, MAPKAP1, MEF2C, MERTK, MICA, MIF, MILR1, MLST8, MNDA, MS4A2, MTOR, MUC5B, MYB, MZB1, NCK1, NCK2, NCKAP1L, NDFIP1, NECTIN2,
NFAM1, NFATC2, NFKBID, NKAP, NOD2, NOS3, NR1H3, NRARP, NSD2, PAG1, PAK1, PAK2, PAK3, PAWR, PAXIP1, PCID2, PDCD1, PDCD1LG2, PDE5A, PDGFA, PDGFB, PDGFRA, PDPK1, PDPN, PELI1,
PGLYRP1, PGLYRP2, PGLYRP3, PGLYRP4, PIK3CA, PIK3R1, PLA2G10, PLEK, PLSCR1, PNP, PPP2R3C, PRDM1, PRELID1, PRKCA, PRKCD, PRKCQ, PRKCZ, PRKG1, PRNP, PTPN11, PTPN2, PTPN22, PTPN6, PTPRC, PTPRE,
PTPRJ, PYCARD, RABGEF1, RAC1, RAG1, RARA, RC3H1, RHBDD3, RICTOR, RIPK2, RIPK3, RNF41, RORA, RORC, RPS6KA1, SAMSN1, SART1, SASH3, SCGB1A1, SELP, SERPINE2, SFRP1, SFTPD, SHH, SHPK,
SIRPG, SIT1, SLA2, SLC46A2, SLC7A2, SNCA, SNX4, SNX6, SOCS5, SOCS6, SOD1, SOX11, SOX13, SOX15, SPACA3, SPINK5, SPTA1, SRC, STAT5A, STAT5B, STAT6, STX4, STXBP2, SUPT6H, SYK,
TAC1, TACR1, TBC1D10C, TBX21, TEC, TESPA1, TFF2, TGFB1, TGFBR2, THBD, THBS1, THOC1, THY1, TICAM1, TIGIT, TIPE2, TIRAP, TLR4, TMIGD2, TNFAIP3, TNFRSF13B, TNFRSF13C, TNFRSF14, TNFRSF21, TNFRSF4,
TNFSF11, TNFSF13, TNFSF13B, TNFSF14, TNFSF18, TNFSF4, TNFSF9, TNIP2, TRAF2, TRAF6, TSPAN32, TYRO3, UBASH3B, UNC13D, VAMP2, VAMP3, VAMP7, VAMP8, VAV1, VAV3, VCAM1, VNN1, VSIG4, VSIR, VTCN1,
WNT3A, WNT5A, XBP1, XCL1, YES1, ZAP70, ZBTB1, ZBTB16, ZC3H12A, ZC3H8, ZEB1, ZNF335, ZNHIT1, ZP3, ZP4

Gene set: regulation of cell activation
Any process that modulates the frequency, rate or extent of cell activation, the change in the morphology or behavior of a cell resulting from exposure to an activating factor such as a cellular or soluble ligand. (Gene Ontology, GO_0050865)
Link: http://amigo.geneontology.org/amigo/term/GO:0050865
